# ZNF585B (zinc finger protein 585B)

Organism: Homo sapiens
Source: ChEA3 tissue library, urinary
Content: genes co-expressed with the factor in samples of this tissue

Co-expressed genes (300):
FCRL5, PPIAL4G, MROH7, EFHC1, OPRM1, TTC7B, LRRC74B, FOXL2NB, CLN5, MACROD2, PLEKHA5, BTBD19, ZNF233, TNR, ZNF585A, MYLK3, HNRNPA1P54, HYKK, GALR1, RGR, ANKLE1, POU2AF1, KCNJ6, ZDHHC15, KRABD5,
LINC02898, OLA1P2, CTC-281F24.3, YAF2, CDH8, PRDM7, RPH3A, CORIN, ZNF280D, ADGRF2P, CCDC122, ALPK1, NOPCHAP1, MAS1, CFAP69, ATXN3, SPATA6L, MOBP, GARRE1, SLFN12L, AC073065.3, LHFPL5, ZNF519, NPAP1, TSPAN19,
SCN2B, KCNB1, WFDC1, ZNF670-ZNF695, ADH4, FGF13, AC024560.3, CSMD1, C12orf76, NUPR1, ADAM32, INTU, MYCBPAP, GRIA1, CCDC125, TAC4, GOLGA2P11, TAF1L, AL023806.1, ASTN2, RPAP2, TMEM78, TMC2, MBD5, ST8SIA1,
ALG9, TARM1, DDHD1, C4BPB, AK9, WTIP, ZC3H11D, GABRA1, AC073333.1, CNGB1, KIAA1328, ZNF480, SLC4A5, TFPI, NME7, KIF6, SNX29P2, AL136097.1, ALG11, C8orf34, TPH2, GADL1, CCDC169, ZNF347, TRAPPC3L,
AKR1B15, STRC, OLA1P3, MEP1B, DELEC1, ZNF37BP, PCDHGA8, BORCS8, ARHGAP15, ZNF506, ZNF37A, FBXO40, RP11-536C10.3, KIAA2012, FRK, AP002962.1, ZNF568, LINC00933, GBP4, HELB, CYP46A1, SLC6A20, GSTO2, KYNU, RP11-492D6.3,
CEP43, CYB5R5, STK33, SAG, LCLAT1, NAV3, RP11-749H20.3, CCDC144A, KLRD1, CCDC30, MC2R, MTRFR, CYP1A2, CTCFL, PIPSL, RNFT2, TEX9, CYB5R4, FCN1, INO80C, KCNV1, LCN15, NEDD4, ANKRD44, LPO,
RPS6KL1, SEC14L3, SERPINA10, ANKRD20A19P, ZSCAN30, CYP2E1, MIPOL1, ZNF493, CLK3, NXNL2, SCRG1, RD3, CSTPP1, ZNF470, RP13-644M16.5, AC008072.1, SHC4, AC004813.1, SFT2D2, SHISA9, FBXO15, HTR3B, KLHL6, CTD-2554C21.2, ZFP14,
GK5, TRPM7, SOD2, POU5F2, NEGR1, RPL3L, TECRL, CACNB4, RP11-526A4.1, POFUT3, EFCAB5, CFAP92, HLA-DQA1, PLEKHD1, RP11-47I22.4, RP1-76C18.1, IGFL4, AFG1L, HOOK3, CSMD3, PIAS2, EPPIN, ZNF429, HERC2P4, CD180,
ZNF562, RP11-468N14.10, GPALPP1, EFCAB6, CELP, ARL10, TNRC6B, USP32P1, MCF2L2, FAM241A, ZNF200, RP11-169L17.3, ZNF780A, KIR3DX1, PTGR2, SPTLC3, AGBL1, FAM120C, PPP5D1P, RP11-452D2.2, UGT1A1, DYNAP, PCDHA4, SRD5A1, ZIK1P1,
TRPM8, RP11-484L7.1, MUC17, SHISAL2A, SRRM4, LRRC25, AC079753.4, BEST1, ST18, MYO1F, TPRXL, UNC80, RP11-44F14.1, ZNF26, PUS7L, AP4S1, CAPS2, ZNF268, ASB4, ERVW-1, KCNJ5, SLC18A1, CA5B, CDKL5, NOS1,
SLC27A5, NAPG, PNLIPRP1, RP13-644M16.1, CCDC83, KCNMB1, MGAT4C, ZNF471, RGSL1, PDE1B, HTN3, KLK2, RP11-468N14.11, PDE6A, HLA-V, IRAK1BP1, CFAP97D1, PGBD2, REDIC1, ZNF527, SULT1B1, CCDC38, PRDM5, ZNF549, TCAF2,
GOLGA8J, AC138517.6, CRYBB2P1, SLC25A45, RP5-1000K24.2, USP8, KPNA5, LGI1, PDE12, RP11-484L7.2, BCAS3, IQCF3, TOGARAM2, DNAH3, ZNF546, A1BG, DGKB, FABP7, FAM228B, ACTG1P9, POTEC, ZNF793, ZNF774, B4GALNT2, STK3
